Organism: Homo sapiens
Source: Enrichr library Jensen DISEASES
Set type: genes associated with a disease
Resource: http://diseases.jensenlab.org/

Genes (18):
- AMELX (amelogenin X-linked)
- SACK1H (scaffolding CK1 anchoring protein H)
- LTBP3 (latent transforming growth factor beta binding protein 3)
- ITGB6 (integrin subunit beta 6)
- ENAM (enamelin)
- MMP20 (matrix metallopeptidase 20)
- WDR72 (WD repeat domain 72)
- PEX1 (peroxisomal biogenesis factor 1)
- CNNM4 (cyclin and CBS domain divalent metal cation transport mediator 4)
- PEX6 (peroxisomal biogenesis factor 6)
- DLX3 (distal-less homeobox 3)
- KLK4 (kallikrein related peptidase 4)
- ODAPH (odontogenesis associated phosphoprotein)
- SLC24A4 (solute carrier family 24 member 4)
- LAMB3 (laminin subunit beta 3)
- AMBN (ameloblastin)
- FAM20A (FAM20A golgi associated secretory pathway pseudokinase)
- ROGDI (rogdi atypical leucine zipper)

Gene list: Amelogenesis imperfecta
